# positive regulation of transferase activity

Organism: Homo sapiens
Source: Harmonizome dataset GO Biological Process Annotations 2025
Set type: biological process
Association: gene-biological process associations from curated gene annotations
Measurement: association by literature curation

Any process that activates or increases the frequency, rate or extent of transferase activity, the catalysis of the transfer of a group, e.g. a methyl group, glycosyl group, acyl group, phosphorus-containing, or other groups, from a donor compound to an acceptor. (Gene Ontology, GO_0051347)

Genes (40):
POLG2, ARRDC4, CD200, PABPN1, APOA2, MAGEA2, ARRDC3, RFC5, CD74, CIMAP3, GSK3A, RPS2, MAGEC2, AGXT, CHTF8, RFC4, HLA-DRB1, ZNF622, RFC2, PINK1, CD4, APOE, DSCC1, PLAAT4, DSTYK,
FBXW7, UBE2I, RFC3, PCNA, UBE2L3, COMMD3-BMI1, TRIB3, APOA1, PLK1, CHTF18, DBI, ADIPOQ, ZNF16, AGTR1, LMO4

Link: http://amigo.geneontology.org/amigo/term/GO:0051347
